# tubulin N-acetyltransferase activity

Organism: Canis lupus familiaris
Source: Gene Ontology annotations
Aspect: molecular function
Evidence codes: IEA electronic annotation

Catalysis of the reaction: acetyl-CoA + (alpha-tubulin) L-lysine = CoA + (alpha-tubulin) N6-acetyl-L-lysine. In most organisms it acetylates L-lysine at position 40 of alpha- tubulin.

Genes annotated directly (2):
- ATAT1 (alpha tubulin acetyltransferase 1): enables, IEA
- A0A8I3QNW7: enables, IEA

Identifier: GO:0019799
Parent terms: is a protein-lysine-acetyltransferase activity
